NR5A2
Homo sapiens, miEAA, NPInter mature

microRNAs (8):
- hsa-miR-580-3p
- hsa-miR-127-3p
- hsa-miR-30d-3p
- hsa-miR-30e-3p
- hsa-miR-526b-3p
- hsa-miR-1471
- hsa-miR-30a-3p
- hsa-miR-219a-2-3p
